# nerve growth factor production

Organism: Homo sapiens
Source: miEAA, miRPathDB GO Biological process mature

microRNAs (2):
- hsa-miR-4505
- hsa-miR-5787
